Organism: Mus musculus
Source: Matrisome Project master list (Naba et al. 2012, PMID:22159717)

Members (44):
Col10a1, Col11a1, Col11a2, Col12a1, Col13a1, Col14a1, Col15a1, Col16a1, Col17a1, Col18a1, Col19a1, Col1a1, Col1a2, Col20a1, Col22a1, Col23a1, Col24a1, Col25a1, Col26a1, Col27a1, Col28a1, Col2a1, Col3a1, Col4a1, Col4a2,
Col4a3, Col4a4, Col4a5, Col4a6, Col5a1, Col5a2, Col5a3, Col6a1, Col6a2, Col6a3, Col6a4, Col6a5, Col6a6, Col7a1, Col8a1, Col8a2, Col9a1, Col9a2, Col9a3

Category: Collagens
Parent terms: is a Core matrisome
